Organism: Homo sapiens
Source: Harmonizome
Disease-gene interactions from manually curated literature

HETEROTAXY, VISCERAL, 5, AUTOSOMAL: NODAL, ST6GALNAC4
Long Qt Syndrome 6: KCNE2
Multicystic renal dysplasia, bilateral: TBX18
Thyroid Hormone Resistance, Generalized, Autosomal Dominant: THRB
Ichthyosis, X-Linked: STS
Hyperthyroxinemia, Familial Dysalbuminemic: ALB
Deafness, Autosomal Recessive 68: S1PR2
Spermatogenic Failure 7: CATSPER1
Brain Diseases, Metabolic, Inborn: GLUL, NDUFAF2, FOLR1
Adenocarcinoma, Clear Cell: BCL2, TP53
SPONDYLOCOSTAL DYSOSTOSIS 4, AUTOSOMAL RECESSIVE: HES7
3-Hydroxyacyl-CoA Dehydrogenase Deficiency: HADH
Endocrine System Diseases: CPE, GNAS
Oguchi disease: GRK1, SAG
  Oguchi disease is an autosomal recessive retinal disorder characterized by congenital stationary night blindness (see this term) and the Mizuo-Nakamura phenomenon. (Orphanet Rare Disease Ontology, Orphanet_75382)
Invasive Pneumococcal Disease, Recurrent Isolated, 2: IKBKG
Segawa syndrome, autosomal recessive: TH
BODY MASS INDEX QUANTITATIVE TRAIT LOCUS 4: UCP2
Pyogenic arthritis, pyoderma gangrenosum, and acne: PSTPIP1
Myasthenia, Familial Infantile, 1: CHRNE
PROPROTEIN CONVERTASE 1/3 DEFICIENCY: PCSK1
Focal cortical dysplasia of Taylor: TSC1
MELANOMA, CUTANEOUS MALIGNANT, SUSCEPTIBILITY TO, 7: CMM7
Mental Retardation, X-Linked, with Short Stature: MRSS
Haemophilus Infections: IL1B, PGD, MMP13, SLC22A6
Gram-Positive Bacterial Infections: RNASE3, PGD
Charcot-Marie-Tooth disease, Type 2B1: LMNA
  Charcot-Marie-Tooth disease, type 2B1 (CMT2B1, also referred to as CMT4C1) is an axonal CMT peripheral sensorimotor polyneuropathy. (Orphanet Rare Disease Ontology, Orphanet_98856)
Glycogen Storage Disease Type V: ACE, PYGM
  OMIM mapping confirmed by DO. [SN]. (Human Disease Ontology, DOID_2746)
Short Stature, Idiopathic, Autosomal: SHOX, GHR, GH1, GHSR
AXENFELD-RIEGER SYNDROME, TYPE 3: FOXC1
Breast Neoplasms, Male: RAD51B, AR, CHEK2, TOX3

Collection: CTD Gene-Disease Associations
